# ERG (ETS transcription factor ERG)

Organism: Homo sapiens
Source: ChEA3 tissue library, urinary
Content: genes co-expressed with the factor in samples of this tissue

Co-expressed genes (300):
CLDN14, BACE2, RWDD2B, CYYR1, SYNJ1, NCAM2, EPCIP, AP000295.9, ABCG1, SSR4P1, C21orf140, EVA1C, AP000322.53, CH507-396I9.3, JAM2, LOC102723475, DNAJC28, VPS26C, USP25, DSCAM, TMPRSS3, BACH1, ITSN1, UBASH3A, GAPDHP16,
LCA5L, POLR2CP1, S100B, CH507-9B2.1, DSTNP1, IL10RB, SLC5A3, SH3BGR, DSCR8, RSPH1, GRIK1, CH507-9B2.9, OLIG1, MAP3K7CL, PKNOX1, AP000275.65, TTC3P1, RBMX2P1, IFNAR1, PRMT2, GET1, IGSF5, AP001506.1, SMIM11, YBEY,
SNX19P3, ETS2, KCNE2, USP16, CHODL, PDE9A, DYRK1A, TMEM50B, TRAPPC10, HUNK, KCNE1, IFNGR2, IFNAR2, TRPM2, MSANTD2, ADARB1, LRRC3, PCP4, TCP10L, RBM11, FAM3B, KRTAP26-1, SMIM11B, KRTAP27-1, PIGP,
SPATA20P1, PRDM15, RBPMSLP, CH507-9B2.4, PCBP3, SETD4, C2CD2, LTN1, MRPL39, RCAN1, C21orf91, NLK, POFUT2, HSF2BP, RPSAP64, DIP2A, AGPAT3, NEK4P1, RPS26P5, CBR3, HSPA13, LLPHP2, SOD1P3, HEMK2, MORC3,
KRTAP13-6P, UMODL1, CLIC6, DNMT3L, ITGB2, RPL12P9, RP11-432N13.2, SRSF9P1, TIMM9P2, GAPDHP14, SPATC1L, NRIP1, RIMKLBP1, CBR1, PTTG1IP, METTL21AP1, HLCS, CLDN8, FDX1P2, SUMO3, SIM2, APP, RPS26P4, RP11-305O4.2, CCT8P1,
EXOSC3P1, ICOSLG, TEKT4P2, ATP5MFP1, CH507-9B2.5, DOP1B, SCAF4, FBXW11, ZBTB21, HMGN1P2, MTRES1, KCNJ15, RPL18AP2, GABPA, PSMG1, TMPRSS2, PCBP2P1, WDR4, MCM3AP, RNGTTP1, AF165138.7, RPS9P1, NCSTNP1, ERLEC1P1, POLR2C,
EXOSC3, PSMD4P1, AF121897.4, USF1P1, OLIG2, MTCYBP21, BTF3P12, AP000275.64, PDXK, TEKT4, RP11-382J24.2, RP11-51E20.1, RPS5P2, MRPL51P2, BTG3, CH507-9B2.3, DSCR4, SNRPGP4, DONSON, PWP2, CFAP410, ANKRD34C, SLC19A1, BRWD1, SAMSN1,
AC004022.8, SON, RP11-2H8.3, RP11-63A23.2, MIS18A, SLX9, FBXW11P1, GATD3, AIRE, MEMO1, HMGN1P36, MRPS6, CFAP298, AL356585.1, AL356585.2, KRTAP8-2P, RIMKLB, KRTAP22-2, ABCC13, BTF3P6, RP11-718M20.5, SLC25A15P5, ADAMTS5, RIMKLBP2, TIMM9,
DPRXP5, SPSB1, VDAC2P1, UBE2A, H2AZP1, RPL3P1, CH507-152C13.3, RP11-454L9.2, KRTAP20-1, MAPK6P3, PAXBP1, MRAP, KRTAP19-8, NDE1P2, RPS5P3, SNRPGP13, MTND5P1, URB1, RPS20P1, RP11-438N5.2, RPL34P3, AP000563.2, TMEM97P1, RP11-252I14.2, THUMPD1P1,
AC019181.3, ADAMTS1, AP001425.14, PCDHA12, TSPEAR, TCP10L2, BP-2171C21.6, TUBAP1, TFF3, MYL6P1, RPL23P2, SLC37A1, RPL37P4, KRTAP11-1, KRTAP7-1, BP-21201H5.1, SLC6A6P1, H2AZP3, FGD5, TPTE, H2BC1, KRTAP6-3, KRTAP20-4, RIPPLY3, TCP10L3,
RNF6P1, KRTAP25-1, ZNF299P, KRTAP20-3, MTND6P21, KRTAP19-6, KRTAP6-1, PRM1, PPP1R2P2, TUBA3C, MAPK6P2, CYCSP41, KRTAP20-2, AP000244.11, KRTAP21-3, RP11-340I6.6, TNP1, H2AC1, HMGN1P3, RPL39P40, DEFB123, AP000949.1, KRTAP24-1, EIF4A1P8, RPL37P3,
CRYAA, LIPI, SOD1, UBE2G2, TIAM1, AL354822.1, BOD1L2, PCNT, CETN1, KRTAP13-1, TEX44, IMMT, PODNL1, BX072566.1, AL662852.1, AL929561.1, BX248413.1, CR388407.1, CR547123.1, CR933783.1, ADCY4, RP11-215G15.4, C21orf58, KRAS, RP11-520B13.8
